microRNA set: limb morphogenesis (GO:0035108)
Species: Mus musculus
Database: miEAA, GO Annotations indirect mature

microRNAs (94):
- mmu-miR-875-3p
- mmu-miR-410-3p
- mmu-miR-721
- mmu-let-7b-5p
- mmu-miR-24-3p
- mmu-miR-146a-5p
- mmu-miR-466l-3p
- mmu-miR-125b-5p
- mmu-miR-31-5p
- mmu-miR-693-3p
- mmu-miR-1907
- mmu-miR-124-5p
- mmu-miR-181a-5p
- mmu-miR-344d-3p
- mmu-miR-130b-3p
- mmu-miR-129-5p
- mmu-miR-1930-5p
- mmu-miR-467g
- mmu-miR-15b-5p
- mmu-miR-190a-5p
- mmu-miR-9-5p
- mmu-miR-149-5p
- mmu-miR-183-5p
- mmu-miR-20a-5p
- mmu-miR-467a-5p
- mmu-miR-883b-5p
- mmu-miR-29b-3p
- mmu-miR-5107-5p
- mmu-miR-497a-5p
- mmu-miR-654-3p
- mmu-miR-374b-5p
- mmu-miR-758-3p
- mmu-miR-3074-5p
- mmu-miR-23a-3p
- mmu-miR-3100-5p
- mmu-miR-3473c
- mmu-miR-1192
- mmu-miR-195a-5p
- mmu-miR-466e-3p
- mmu-miR-30e-5p
- mmu-miR-185-5p
- mmu-miR-15a-5p
- mmu-miR-297b-3p
- mmu-miR-29a-3p
- mmu-miR-16-5p
- mmu-miR-1199-5p
- mmu-miR-322-5p
- mmu-miR-340-5p
- mmu-miR-363-3p
- mmu-miR-1197-3p
- mmu-miR-501-5p
- mmu-miR-3061-5p
- mmu-miR-19b-3p
- mmu-miR-301a-3p
- mmu-miR-3102-3p
- mmu-miR-27a-3p
- mmu-miR-466q
- mmu-miR-17-5p
- mmu-miR-301b-3p
- mmu-miR-153-3p
- mmu-miR-467f
- mmu-miR-92a-3p
- mmu-miR-692
- mmu-miR-362-3p
- mmu-miR-26a-5p
- mmu-miR-3095-3p
- mmu-miR-19a-3p
- mmu-miR-124-3p
- mmu-miR-136-5p
- mmu-miR-1943-5p
- mmu-miR-466n-3p
- mmu-miR-495-3p
- mmu-miR-130a-3p
- mmu-miR-3473a
- mmu-miR-687
- mmu-miR-425-5p
- mmu-miR-3968
- mmu-miR-186-5p
- mmu-miR-669m-3p
- mmu-miR-466d-3p
- mmu-miR-34b-5p
- mmu-miR-1264-3p
- mmu-miR-329-3p
- mmu-miR-369-3p
- mmu-miR-3098-5p
- mmu-miR-466a-3p
- mmu-miR-344e-3p
- mmu-miR-3963
- mmu-miR-691
- mmu-miR-882
- mmu-miR-137-3p
- mmu-miR-3093-5p
- mmu-miR-543-3p
- mmu-miR-450b-3p
